Gene set: abnormal primary vitreous morphology
Species: Mus musculus (genes given as human orthologs)
Database: Harmonizome dataset MPO Gene-Phenotype Associations
Description: any structural anomaly in the fibrovascular mesodermal tissue located between the optic cup and lens vesicle that normally regresses during the development of the vitreous body (Mammalian Phenotype Ontology, MP_0009620)
Link: http://www.informatics.jax.org/searches/Phat.cgi?id=MP:0009620
Set type: phenotype
Association: gene-phenotype associations from phenotyping studies of knockout mice
Measurement: association by various assays depending on phenotype

Genes (8):
ALDH1A3 CDKN2A CEP41 NOTCH2 RARB RXRA STRA6 TGFB2
